# CHEMBL50166

Organism: Homo sapiens
Source: DSigDB
Evidence: Therapeutic Target Database

Inhibitor (5):
ADRA1A, ADRA1B, ADRA1D, GRIN1, GRIN2B
